Panel: Metabolic Disorders Superpanel (part 3 of 6)
Species: Homo sapiens
Database: PanelApp Australia gene panels (green: diagnostic grade; amber: borderline; red: low evidence)
Parent terms: is a Metabolic disorders

Genes on the panel, continued:
- GCLC (glutamate-cysteine ligase catalytic subunit): green, (biallelic; Gamma-glutamylcysteine synthetase deficiency MONDO:0009259; Disorders of glutathione metabolism) PMID:28571779 PMID:10515893; (biallelic; Hemolytic anemia due to gamma-glutamylcysteine synthetase deficiency MIM#230450; Disorders of the gamma-glutamyl cycle) PMID:27604308 PMID:10515893
- GCSH: green, (biallelic; Multiple mitochondrial dysfunctions syndrome 7, MIM#	620423) PMID:33890291 PMID:36190515; (biallelic; glycine encephalopathy MONDO:0011612) PMID:33890291 PMID:36190515 | red, (biallelic; Glycine encephalopathy MIM#605899; Disorders of serine, glycine or glycerate metabolism) PMID:1671321 PMID:27604308
- GDAP1: green, (both monoallelic and biallelic; Charcot-Marie-Tooth disease, axonal, type 2K	607831, MIM# Charcot-Marie-Tooth disease, axonal, with vocal cord paresis, MIM#	607706; Charcot-Marie-Tooth disease) PMID:16172208 PMID:21753178
- GET4: red, (biallelic; ?Congenital disorder of glycosylation,, type IIy MIM#620200) PMID:32395830
- GFER: green, (biallelic; Myopathy, mitochondrial progressive, with congenital cataract, hearing loss, and developmental delay (MIM #613076)) PMID:28155230
- GFM1: green, (biallelic; Combined oxidative phosphorylation deficiency 1 MIM#609060) PMID:31680380 PMID:25852744
- GFM2 (GTP dependent ribosome recycling factor mitochondrial GFM2): green, (biallelic; Combined oxidative phosphorylation deficiency 39, OMIM #618397) PMID:22700954 PMID:26016410
- GFPT1: green, (biallelic; Myasthenia, congenital, 12, with tubular aggregates, 610542; Limb-girdle congenital myasthenic syndrome) PMID:21310273 PMID:30635494
- GGCX: green, (biallelic; vitamin K-dependent clotting factors, combined deficiency of, type 1 MONDO:0010187; Other disorders of vitamin metabolism)
- GGT1: amber, (both monoallelic and biallelic; Glutathioninuria MIM#231950; Disorders of the gamma-glutamyl cycle) PMID:31520399 PMID:27604308
- GK: green, (x-linked; Glycerol kinase deficiency MIM#307030; Disorders of glycerol metabolism) PMID:27604308 PMID:8499912
- GLA: green, (x-linked; Fabry disease, MIM# 301500; MONDO:0010526) PMID:28613767 PMID:33673160
- GLB1: green, (biallelic; GM1-gangliosidosis, type I, MIM# 230500; GM1-gangliosidosis, type II, MIM# 230600) PMID:1907800 PMID:1909089
- GLDC: green, (biallelic; Glycine encephalopathy MIM#605899; Disorders of serine, glycine or glycerate metabolism) PMID:27604308 PMID:2246863; (biallelic; glycine encephalopathy MONDO:0011612) PMID:25736695 PMID:27362913
- GLIS3 (GLIS family zinc finger 3): green, (biallelic; neonatal diabetes mellitus with congenital hypothyroidism MONDO:0012436) PMID:16715098 PMID:21139041
- GLRA1: green, (both monoallelic and biallelic; Hyperekplexia 1, MIM# 149400) PMID:8298642 PMID:16832093
- GLRB: green, (biallelic; Hyperekplexia 2, MIM# 614619) PMID:21391991 PMID:11929858
- GLRX5 (glutaredoxin 5): green, (biallelic; Anaemia, sideroblastic, 3, pyridoxine-refractory, MIM# 616860); (biallelic; 616860 Anemia, sideroblastic, 3, pyridoxine-refractory; Sideroblastic anaemia - increased serum ferritin) PMID:24003969 PMID:30401706
- GLS: green, (both monoallelic and biallelic; Glutaminase deficiency MONDO:0600001; Infantile cataract, skin abnormalities, glutamate excess, and impaired intellectual development MONDO:0032685) PMID:29468182 PMID:30575854; (both monoallelic and biallelic; Developmental and epileptic encephalopathy 71 MIM#618328; Global developmental delay, progressive ataxia, and elevated glutamine MIM#618412) PMID:30575854 PMID:30970188
- GLUD1: green, (monoallelic; Hyperinsulinism-hyperammonemia syndrome, MIM# 606762) PMID:11214910 PMID:11297618; (monoallelic; Hyperinsulinism-hyperammonemia syndrome, 606762) PMID:11214910 PMID:10636977; (monoallelic; hyperinsulinism-hyperammonemia syndrome MONDO:0011717) PMID:9571255 PMID:11214910
- GLUL: green, (biallelic; congenital brain dysgenesis due to glutamine synthetase deficiency MONDO:0012393) PMID:25870278 PMID:20140959; (both monoallelic and biallelic; Glutamine deficiency, congenital MIM#610015; Developmental and epileptic encephalopathy 116, MIM# 620806) PMID:16267323 PMID:21353613
- GLYAT: red, (biallelic; Neurodevelopmental disorder, MONDO:0700092, GLYAT-related) PMID:40747359
- GLYCTK: green, (biallelic; D-glyceric aciduria MIM#220120; Disorders of serine, glycine or glycerate metabolism) PMID:20949620 PMID:31837836
- GM2A: green, (biallelic; GM2-gangliosidosis, AB variant, MIM#	272750)
- GMPPA: green, (biallelic; Alacrima, achalasia, and impaired intellectual development syndrome (MIM# 615510)) PMID:24035193 PMID:28574218
- GMPPB: green, (biallelic; Muscular dystrophy-dystroglycanopathy (congenital with brain and eye anomalies), type A, 14 (MIM# 615350); Muscular dystrophy-dystroglycanopathy (congenital wit)
- GMPR: red, (monoallelic; progressive external ophthalmoplegia) PMID:31600844
- GNE: green, (biallelic; Nonaka myopathy 605820; Sialuria MIM#269921) PMID:12177386 PMID:12473753; (biallelic; Nonaka myopathy, MIM#	605820)
- GNMT: green, (biallelic; Glycine N-methyltransferase deficiency MIM#606664; Disorders of the metabolism of sulphur amino acids) PMID:11810299 PMID:14739680 | red, (biallelic; glycine N-methyltransferase deficiency MONDO:0011698) PMID:11810299 PMID:14739680
- GNPAT: green, (unknown)
- GNPTAB: green, (biallelic; GNPTAB-mucolipidosis MONDO:0100122; Mucolipidosis II alpha/beta, MIM# 252500)
- GNPTG: green, (biallelic; Mucolipidosis III gamma, MIM# 252605; MONDO:0009652) PMID:10712439 PMID:19370764
- GNS: green, (biallelic; Mucopolysaccharidosis type IIID, MIM# 252940; Sanfilippo syndrome type D, MONDO:0009658) PMID:12573255 PMID:12624138
- GORAB: green, (biallelic; Geroderma osteodysplasticum MIM#231070) PMID:28807865
- GPAA1: green, (biallelic; Glycosylphosphatidylinositol biosynthesis defect 15, MIM#	617810) PMID:29100095
- GPD1: green, (biallelic; Disorders of mitochondrial shuttles and carriers; transient infantile hypertriglyceridemia and hepatosteatosis MONDO:0013771) PMID:29884839 PMID:35988808; (biallelic; Hypertriglyceridemia, transient infantile MIM#614480; glycerol-3-phosphate dehydrogenase deficiency) PMID:32591995 PMID:22226083
- GPHN: green, (biallelic; Disorders of molybdenum cofactor metabolism; sulfite oxidase deficiency due to molybdenum cofactor deficiency type C MONDO:0014212); (biallelic; Molybdenum cofactor deficiency C MIM#615501; Disorders of molybdenum cofactor metabolism) PMID:27604308 PMID:11095995 | red, (biallelic; Molybdenum cofactor deficiency C, MIM# 615501)
- GPIHBP1: green, (biallelic; Hyperlipoproteinemia, type ID)
- GPT2: green, (biallelic; Neurodevelopmental disorder with microcephaly and spastic paraplegia, MIM# 616281) PMID:27601654 PMID:25758935
- GPX4: green, (biallelic; Spondylometaphyseal dysplasia, Sedaghatian type MONDO:0009593; Disorders of glutathione metabolism) PMID:24706940 PMID:32827718
- GRHPR: green, (biallelic; primary hyperoxaluria type 2 MONDO:0009824; Disorders of glyoxylate and oxalate metabolism) PMID:24116921
- GRIA3: green, (x-linked; Glutamate neurotransmitter disorders; X-linked complex neurodevelopmental disorder MONDO:0100148) PMID:38038360
- GRIA4 (glutamate ionotropic receptor AMPA type subunit 4): green, (monoallelic; Glutamate neurotransmitter disorders; Neurodevelopmental disorder with or without seizures and gait abnormalities MONDO:0060641) PMID:35518358 PMID:29220673
- GRIN1 (glutamate ionotropic receptor NMDA type subunit 1): green, (both monoallelic and biallelic; Glutamate neurotransmitter disorders; Complex neurodevelopmental disorder MONDO:0100038) PMID:29365063 PMID:27164704
- GRIN2A: green, (monoallelic; Glutamate neurotransmitter disorders; Complex neurodevelopmental disorder MONDO:0100038) PMID:30544257
- GRIN2B: green, (monoallelic; Glutamate neurotransmitter disorders; Complex neurodevelopmental disorder MONDO:0100038) PMID:28377535
- GRIN2D: green, (monoallelic; Glutamate neurotransmitter disorders; Complex neurodevelopmental disorder MONDO:0100038) PMID:30280376 PMID:27616483
- GRM1: green, (both monoallelic and biallelic (but biallelic mutations cause a more severe disease form); Cerebellar ataxia MONDO:0000437; Glutamate neurotransmitter disorders) PMID:26308914 PMID:31319223
- GRM6: green, (biallelic; GRM6-related retinopathy MONDO:0800397) PMID:22008250
- GRN: green, (both monoallelic and biallelic; neuronal ceroid lipofuscinosis MONDO:0016295; GRN-related frontotemporal lobar degeneration with Tdp43 inclusions MONDO:0011842) PMID:37981505 PMID:38347588
- GSR: amber, (biallelic; Hemolytic anemia due to glutathione reductase deficiency MONDO:0019531; Disorders of glutathione metabolism) PMID:17185460 PMID:31122244
- GSS: green, (biallelic; Glutathione synthetase deficiency MIM#266130; Hemolytic anemia due to glutathione synthetase deficiency MIM#231900) PMID:8896573; (biallelic; inherited glutathione synthetase deficiency MONDO:0017909) PMID:17397529
- GSTZ1: green, (biallelic; maleylacetoacetate isomerase deficiency MONDO:0060527) PMID:27876694 PMID:38535121
- GTPBP3: green, (biallelic; Combined oxidative phosphorylation deficiency 23, MIM#616198) PMID:34276756 PMID:25434004
- GUK1: green, (biallelic; Mitochondrial DNA depletion syndrome 21, MIM# 621071) PMID:39230499
- GUSB: green, (biallelic; Mucopolysaccharidosis VII, MIM# 253220; MONDO:0009662)
- GYG1: green, (biallelic; Glycogen storage disease XV, MIM# 613507; Polyglucosan body myopathy 2, MIM# 616199) PMID:31791869 PMID:20357282
- GYS1 (glycogen synthase 1): green, (biallelic; Glycogen storage disease 0, muscle, MIM#	611556) PMID:17928598 PMID:19699667
- GYS2: green, (biallelic; Glycogen storage disease 0, liver (MIM#240600)) PMID:32395408 PMID:28245189
- HAAO: green, (biallelic; Vertebral, cardiac, renal, and limb defects syndrome 1 MIM#617660; NAD deficiency) PMID:28792876 PMID:33942433; (biallelic; vertebral, cardiac, renal, and limb defects syndrome 1 MONDO:0060554) PMID:37499065 PMID:28792876
- HADH: green, (biallelic; 3-hydroxyacyl-CoA dehydrogenase deficiency, MIM# 231530; Hyperinsulinemic hypoglycemia, familial, 4, MIM# 609975); (biallelic; 3-hydroxyacyl-CoA dehydrogenase deficiency MIM#231530) PMID:25778941 PMID:23430856
- HADHA: green, (biallelic; LCHAD deficiency MIM#609016; Trifunctional protein deficiency MIM#609015) PMID:25778941 PMID:7811722; (biallelic; LCHAD deficiency, MIM# 609016); (biallelic; Trifunctional protein deficiency 609015)
- HADHB: green, (biallelic; Trifunctional protein deficiency 609015); (biallelic; Trifunctional protein deficiency, MIM# 609015) PMID:30682426 PMID:28515471; (biallelic; Trifunctional protein deficiency MIM#609015) PMID:25778941 PMID:30682426
- HAL: amber, (both monoallelic and biallelic; Histidinemia MIM#235800; Disorders of histidine, tryptophan or lysine metabolism) PMID:27604308 PMID:15806399 | red, (biallelic; histidinemia MONDO:0009345) PMID:15806399
- HAMP: green, (biallelic; 613313 Hemochromatosis, type 2B; 613313 HEMOCHROMATOSIS, TYPE 2B) PMID:12915468 PMID:15198949 | red, (biallelic; Hemochromatosis, type 2B 613313) PMID:33861982 PMID:12469120
- HARS2: green, (biallelic; Perrault syndrome 2, MIM# 614926) PMID:31827252
- HCCS: green, (x-linked; Linear skin defects with multiple congenital anomalies 1, MIM# 309801) PMID:17033964 PMID:30068298
- HCFC1: green, (x-linked; methylmalonic acidemia with homocystinuria, type cblX MONDO:0010657; disorder of cobalamin metabolism) PMID:24011988
- HDAC4: amber, (monoallelic; Monogenic diabetes, MONDO:0015967) PMID:30968599
- HEPH (hephaestin): red, (x-linked; Iron metabolism defect) PMID:30182051 PMID:30060949
- HEPHL1: red, (biallelic; pili torti-developmental delay-neurological abnormalities syndrome MONDO:0009871) PMID:31125343
- HEXA: green, (biallelic; GM2-gangliosidosis, several forms, MIM# 272800; Tay-Sachs disease, MIM# 272800)
- HEXB: green, (biallelic; Sandhoff disease, infantile, juvenile, and adult forms, MIM# 268800; MONDO:0010006)
- HFE: green, (biallelic; 235200 Hemochromatosis; 235200 HEMOCHROMATOSIS, TYPE 1) PMID:18199861 | red, (biallelic; haemochromatosis type 1 MONDO:0021001) PMID:8696333 PMID:10575540; (both monoallelic and biallelic; {Porphyria cutanea tarda, susceptibility to}, 176100; {Porphyria variegata, susceptibility to}, 176200)
- HGD: green, (biallelic; alkaptonuria MONDO:0008753) PMID:8782815 PMID:9529363; (biallelic; Alkaptonuria MIM#203500; Disorders of phenylalanine or tyrosine metabolism) PMID:8782815 PMID:27604308
- HGSNAT: green, (biallelic; Mucopolysaccharidosis type IIIC (Sanfilippo C), MIM# 252930; MONDO:0009657) PMID:17033958 PMID:25859010
- HIBADH: red, (biallelic; organic aciduria) PMID:34176136; (biallelic; 3-hydroxyisobutyric aciduria MONDO:0009371) PMID:34176136 PMID:35174513
- HIBCH: green, (biallelic; 3-hydroxyisobutryl-CoA hydrolase deficiency, MIM# 250620) PMID:26026795 PMID:25251209; (biallelic; 3-hydroxyisobutyryl-CoA hydrolase deficiency MONDO:0009603) PMID:29152456 PMID:26026795
- HJV (hemojuvelin BMP co-receptor): green, (biallelic; HFE2A; 602390 HEMOCHROMATOSIS, TYPE 2A) PMID:14982873 | red, (biallelic; Hemochromatosis, type 2A, 602390)
- HK1: green, (monoallelic; Neurodevelopmental disorder with visual defects and brain anomalies, MIM#	618547) PMID:40469904 PMID:38617198
- HLCS: green, (biallelic; Disorders of biotin metabolism; holocarboxylase synthetase deficiency MONDO:0009666) PMID:10190325; (biallelic; Holocarboxylase synthetase deficiency, MIM# 253270); (biallelic; Holocarboxylase synthetase deficiency	253270)
- HMBS: green, (monoallelic; Porphyria, acute intermittent, 176000; Porphyria, acute intermittent, nonerythroid variant, 176000)
- HMGCL: green, (biallelic; HMG-CoA lyase deficiency MIM#246450) PMID:25778941 PMID:11129331; (biallelic; 3-hydroxy-3-methylglutaric aciduria MONDO:0009520) PMID:29152456 PMID:8617516; (biallelic; HMG-CoA lyase deficiency, MIM# 246450) PMID:8617516; (biallelic)
- HMGCS2: green, (biallelic; HMG-CoA synthase-2 deficiency MIM#605911) PMID:25778941 PMID:9337379; (biallelic; HMG-CoA synthase-2 deficiency, MIM# 605911) PMID:33045405
- HMOX1: green, (biallelic; Disorders of haem degradation and bilirubin metabolism; heme oxygenase 1 deficiency MONDO:0013536)
- HNF1A: green, (monoallelic; MATURITY-ONSET DIABETES OF THE YOUNG, TYPE 3; Maturity-Onset Diabetes Of The Young)
- HNF1B: green, (monoallelic; renal cysts and diabetes syndrome MONDO:0007669) PMID:25536396 PMID:9703339
- HNF4A: green, (monoallelic; Fanconi renotubular syndrome 4, with maturity-onset diabetes of the young  616026; Maturity-Onset Diabetes Of The Young, Type 1) PMID:28242437 PMID:8945471
- HOGA1: green, (biallelic; primary hyperoxaluria type 3 MONDO:0013327; Disorders of ornithine, proline and hydroxyproline metabolism) PMID:26401545 PMID:21896830
- HPD: green, (both monoallelic and biallelic; Hawkinsinuria MIM#140350; Tyrosinemia, type III MIM#276710) PMID:10942115 PMID:11073718; (both monoallelic and biallelic; tyrosinemia type III MONDO:0010162; hawkinsinuria MONDO:0007700)
- HPDL: green, (biallelic; Neurodevelopmental disorder with progressive spasticity and brain white matter abnormalities (NEDSWMA), MIM#619026; Progressive neurological disorder) PMID:32707086
- HPRT1: green, (x-linked; Lesch-Nyhan syndrome MONDO:0010298; Disorders of purine metabolism) PMID:2928313 PMID:23975452
- HPS1: green, (biallelic; Hermansky-Pudlak syndrome 1, MIM#	203300)
- HS2ST1: green, (biallelic; Neurofacioskeletal syndrome with or without renal agenesis, MIM#619194; Developmental delay and corpus callosum, skeletal, and renal abnormalities) PMID:33159882
- HSD17B10: green, (x-linked; HSD10 mitochondrial disease, MIM# 300438)
- HSD17B4: green, (biallelic; D-bifunctional protein deficiency, AR (MIM#261515); Perrault syndrome 1, AR (MIM#233400)) PMID:27790638
- HSD3B7: green, (biallelic; Bile acid synthesis defect, congenital, 1 MIM#607765; Disorders of bile acid biosynthesis) PMID:11067870 PMID:27604308
- HSPA9 (heat shock protein family A (Hsp70) member 9): green, (both monoallelic and biallelic; Anaemia, sideroblastic, 4, MIM# 182170; Even-plus syndrome, MIM# 616854) PMID:29884839 PMID:21123823
- HSPD1 (heat shock protein family D (Hsp60) member 1): green, (both monoallelic and biallelic; Leukodystrophy, hypomyelinating, 4, MIM# 612233; Spastic paraplegia 13, autosomal dominant, MIM# 605280) PMID:18571143 PMID:27405012
- HTRA2: green, (biallelic; 3-methylglutaconic aciduria, type VIII, MIM#	617248) PMID:27208207 PMID:27696117
- HYAL1: amber, (biallelic; Mucopolysaccharidosis type IX, MIM# 601492; MONDO:0011093) PMID:10339581 PMID:18344557
- HYKK: red, (unknown; inborn disorder of lysine and hydroxylysine metabolism MONDO:0017351) PMID:23242558
- IARS2: green, (biallelic; Cataracts, growth hormone deficiency, sensory neuropathy, sensorineural hearing loss, and skeletal dysplasia, MIM# 616007) PMID:28328135 PMID:30419932
- IBA57: green, (biallelic; Multiple mitochondrial dysfunctions syndrome 3, MIM# 615330) PMID:23462291 PMID:25971455
- IDH2: green, (monoallelic; D-2-hydroxyglutaric aciduria 2 MIM#613657) PMID:25778941 PMID:27142242
- IDH3A: green, (biallelic; Retinitis pigmentosa 90, MIM#619007) PMID:31012789 PMID:30478029
- IDH3B: amber, (biallelic; Retinitis pigmentosa 46, MIM# 612572) PMID:18806796 PMID:31736247
- IDH3G: green, (x-linked; Retinitis pigmentosa 99, MIM# 301148) PMID:40119724
- IDS: green, (x-linked; Mucopolysaccharidosis II, MIM# 309900; MONDO:0010674) PMID:9921913 PMID:9762601
- IDUA: green, (biallelic; Mucopolysaccharidosis Ih, MIM# 607014; Mucopolysaccharidosis Ih/s, MIM# 607015)
- IER3IP1: green, (biallelic; Microcephaly, epilepsy, and diabetes syndrome, MIM# 614231; Primary microcephaly-epilepsy-permanent neonatal diabetes syndrome, MONDO:0013647) PMID:22991235 PMID:24138066
- IFIH1: green, (both monoallelic and biallelic (but biallelic mutations cause a more severe disease form); Disorders of ectonucleotide and nucleic acid metabolism; Aicardi-Goutieres syndrome 7, MIM#615846) PMID:34185153 PMID:24686847
- IL2RA: green, (biallelic; Neoantal diabetes, congenital hypothyrodism (multiple autoimmune) Recessive; {Diabetes, mellitus, insulin-dependent, susceptibility to, 10}, 601942) PMID:17196245
- IMPDH1: green, (monoallelic; Disorders of purine metabolism; retinitis pigmentosa MONDO:0019200) PMID:11875049 PMID:16384941
- INS: green, (both monoallelic and biallelic; diabetes mellitus, permanent neonatal 4 MONDO:0030089; maturity-onset diabetes of the young type 10 MONDO:0013240) PMID:17855560 PMID:18451997
- INSR: green, (both monoallelic and biallelic; insulin-resistance syndrome type A MONDO:0012520; Rabson-Mendenhall syndrome MONDO:0009874) PMID:34965699 PMID:8288049
- ISCA1 (iron-sulfur cluster assembly 1): green, (biallelic; Multiple mitochondrial dysfunctions syndrome 5, MIM#	617613) PMID:28356563 PMID:32092383
- ISCA2 (iron-sulfur cluster assembly 2): green, (biallelic; Multiple mitochondrial dysfunctions syndrome 4, MIM# 616370) PMID:25539947 PMID:29297947
- ISCU: green, (both monoallelic and biallelic; Myopathy with lactic acidosis, hereditary, MIM# 255125) PMID:29079705 PMID:18304497
- ITCH: green, (biallelic; Syndromic multisystem autoimmune disease due to ITCH deficiency, MONDO:0013245) PMID:20170897 PMID:31091003
- ITPA: green, (biallelic; Disorders of purine metabolism; Inosine triphosphatase deficiency MIM#613850) PMID:12384777 PMID:27604308; (biallelic; Inosine triphosphatase deficiency MIM#613850; Developmental and epileptic encephalopathy 35 MIM#616647) PMID:27604308 PMID:12384777
- IVD: green, (biallelic; isovaleric acidemia MONDO:0009475) PMID:29152456 PMID:15486829; (biallelic; Isovaleric acidaemia, MIM# 243500) PMID:23063737 PMID:26018748
- KARS1: green, (biallelic; Leukoencephalopathy with or without deafness (LEPID), MIM#619147; Deafness, autosomal recessive 89, MIM# 613916) PMID:26741492 PMID:31618474
- KCNJ10: green, (biallelic; EAST syndrome MONDO:0013005, SESAME syndrome, MIM# 612780; Disorders of magnesium metabolism)
- KCNJ11: green, (monoallelic; permanent neonatal diabetes mellitus MONDO:0100164) PMID:30086875 PMID:20922570
- KCTD7: green, (biallelic; Progressive myoclonus epilepsy MONDO:0020074; Neuronal ceroid lipofuscinosis) PMID:36368077 PMID:30295347
- KGD4: amber, (biallelic; Leigh syndrome - MONDO:0009723, MRPS36/KGD4-related) PMID:38685873
- KHK: amber, (biallelic; Fructosuria MIM#229800; Disorders of fructose metabolism) PMID:7833921 PMID:27604308
- KIF5A: red, (monoallelic; Myoclonus, intractable, neonatal MIM#617235) PMID:27463701 PMID:27414745
- KLF11: red, (monoallelic; Maturity-onset diabetes of the young, type VII, 610508; Maturity Onset Diabetes of the Young) PMID:15774581 PMID:26248217
- KMO (kynurenine 3-monooxygenase): red, (biallelic; pellagra MONDO:0019975)
- KYNU: green, (biallelic; Hydroxykynureninuria MIM#236800; Vertebral, cardiac, renal, and limb defects syndrome 2 MIM#617661) PMID:17334708 PMID:28792876; (biallelic; vertebral, cardiac, renal, and limb defects syndrome 2 MONDO:0060555)
- L2HGDH: green, (biallelic; L-2-hydroxyglutaric aciduria, MIM#236792) PMID:29884839 PMID:37995940; (biallelic; L-2-hydroxyglutaric aciduria MIM#236792; organic acidurias) PMID:27604308 PMID:15385440
- LAMP2: green, (x-linked; Danon disease, MIM# 300257; MONDO:0010281); (x-linked; Danon disease, MIM# 300257)
- LARGE1: green, (biallelic; Muscular dystrophy-dystroglycanopathy (congenital with brain and eye anomalies), type A, 6 613154; Muscular dystrophy-dystroglycanopathy (congenital with impair)
- LARS1: green, (biallelic; Infantile liver failure syndrome 1 MIM#615438; disorder of leucine metabolism) PMID:22607940 PMID:30349989
- LARS2: green, (biallelic; Perrault syndrome 4; Hydrops, lactic acidosis, and sideroblastic anaemia, MIM# 617021) PMID:29205794 PMID:32423379
- LBR: green, (biallelic; Greenberg skeletal dysplasia MIM#215140; Disorders of sterol biosynthesis) PMID:12618959 PMID:27604308
- LCAT: green, (biallelic; Fish-eye disease MIM#136120; Norum disease MIM#245900) PMID:30720493 PMID:6624548
- LCT: green, (biallelic; Lactase deficiency, congenital MIM#223000; Other carbohydrate disorders) PMID:9758622 PMID:27604308
- LDHA: green, (biallelic; Glycogen storage disease XI, MIM# 612933) PMID:2334430 PMID:1959923
- LDHD (lactate dehydrogenase D): green, (biallelic; D-lactic aciduria with susceptibility to gout MIM#245450) PMID:40678184
- LDLR: green, (both monoallelic and biallelic; Hypercholesterolemia)
- LDLRAP1: green, (biallelic; Hypercholesterolemia, familial, 4, MIM# 603813) PMID:4351242
- LETM1: green, (biallelic; Childhood-onset neurodegeneration with multisystem involvement due to mitochondrial dysfunction (CONDMIM), MIM#620089) PMID:36055214
- LFNG: green, (biallelic; Spondylocostal dysostosis 3, autosomal recessive, MIM# 609813) PMID:9690472 PMID:16385447
- LIAS: green, (biallelic; Hyperglycinaemia, lactic acidosis, and seizures, MIM# 614462) PMID:22152680 PMID:24334290
- LIG3: green, (biallelic; Mitochondrial DNA depletion syndrome 20 (MNGIE type), MIM# 619780)
- LIPA: green, (biallelic; Wolman disease, Cholesterol ester storage disease); (biallelic; Cholesteryl ester storage disease, MIM# 278000; Wolman disease, MIM# 278000) PMID:11487567
- LIPC: green, (both monoallelic and biallelic; Hepatic lipase deficiency MIM#614025; Inherited mixed hyperlipidaemias) PMID:1671786 PMID:12777476 | red, (unknown; {Diabetes mellitus, noninsulin-dependent}, MIM#125853) PMID:1671786 PMID:12777476
- LIPE (lipase E, hormone sensitive type): green, (biallelic; LIPE-related familial partial lipodystrophy, MONDO:0014431) PMID:27862896 PMID:25475467
- LIPT1: green, (biallelic; Lipoyltransferase 1 deficiency, MIM#616299; Leigh-like presentation)
- LIPT2: green, (biallelic; Encephalopathy, neonatal severe, with lactic acidosis and brain abnormalities, MIM# 617668) PMID:28757203
- LMBRD1: green, (biallelic; methylmalonic aciduria and homocystinuria type cblF MONDO:0010183) PMID:20301503 PMID:19136951; (biallelic; Methylmalonic aciduria and homocystinuria, cblF type MIM#277380; Disorders of cobalamin absorption, transport and metabolism) PMID:19136951 PMID:27604308
- LMF1: green, (biallelic; Combined lipase deficiency)
- LMNA: green, (monoallelic; Lipoatrophy with Diabetes, Hepatic Steatosis, Hypertrophic Cardiomyopathy, and Leukomelanodermic Papules; Severe insulin resistance, partial lipodystrophy and d) PMID:24002959 PMID:26775134
- LONP1: green, (both monoallelic and biallelic; CODAS syndrome, MIM#600373; mitochondrial disease (MONDO:0044970), LONP1-related) PMID:31636596 PMID:36353900
- LPIN1: green, (biallelic; Myoglobinuria, acute recurrent, autosomal recessive, MIM# 268200) PMID:18817903 PMID:32549891
- LPL: green, (both monoallelic and biallelic; Lipoprotein lipase deficiency, Hyperlipoproteinemia, Combined hyperlipidemia, familial)
- LRAT (lecithin retinol acyltransferase): green, (biallelic; Leber congenital amaurosis 14) PMID:11381255
- LRBA: green, (biallelic; Immunodeficiency, common variable, 8, with autoimmunity) PMID:25468195 PMID:25479458
- LRPPRC: green, (biallelic; Mitochondrial complex IV deficiency, nuclear type 5, (French-Canadian) MIM#220111) PMID:32972427 PMID:26510951
- LYRM4: amber, (biallelic; Combined oxidative phosphorylation deficiency 19, MIM# 615595) PMID:23814038 PMID:31497476
- LYRM7: green, (biallelic; Mitochondrial complex III deficiency, nuclear type 8 - MIM#615838)
- LYSET: green, (biallelic; Dysostosis multiplex, Ain-Naz type 619345) PMID:33252156 PMID:40171858
- MAFA: green, (monoallelic; Insulinomatosis and diabetes mellitus, OMIM #:147630) PMID:29339498
- MAGT1: green, (x-linked; Congenital disorder of glycosylation, type Icc  (MIM# 	301031); Immunodeficiency, X-linked, with magnesium defect, Epstein-Barr virus infection and neoplasia (M) PMID:31036665 PMID:31714901
- MAN1B1 (mannosidase alpha class 1B member 1): green, (biallelic; Mental retardation, autosomal recessive 15, MIM#614202)
- MAN2A2: amber, (biallelic; Congenital disorder of glycosylation, MONDO:0015286, MAN2A2-reated) PMID:36357165 PMID:40628855
- MAN2B1: green, (biallelic; Mannosidosis, alpha-, types I and II, MIM# 248500; MONDO:0009561)
- MAN2B2: green, (biallelic; Congenital disorder of glycosylation type 1EE with or without immunodeficiency, MIM# 621140) PMID:38622837 PMID:35637269
- MANBA: green, (biallelic; Mannosidosis, beta, MIM# 248510; MONDO:0009562)
- MANF: amber, (biallelic; Diabetes, deafness, developmental delay, and short stature syndrome, MIM# 620651) PMID:26077850 PMID:33500254
- MAOA: green, (x-linked; Brunner syndrome, MIM# 300615) PMID:25807999 PMID:24169519
- MARS2: amber, (biallelic; Combined oxidative phosphorylation deficiency 25, OMIM #616430; Spastic ataxia 3, autosomal recessive, OMIM #611390) PMID:25754315
- MAT1A: green, (biallelic; methionine adenosyltransferase deficiency MONDO:0009607) PMID:9042912 PMID:11320206; (both monoallelic and biallelic; Hypermethioninemia, persistent, autosomal dominant, due to methionine adenosyltransferase I/III deficiency MIM#250850; Methionine adenosyltransferase deficiency) PMID:27604308 PMID:7560086
- MCCC1: green, (biallelic; 3-methylcrotonyl-CoA carboxylase deficiency MONDO:0018950) PMID:29152456 PMID:31730530; (biallelic; 3-Methylcrotonyl-CoA carboxylase 1 deficiency MIM#210200; Organic acidurias) PMID:36822454 PMID:31730530
- MCCC2 (methylcrotonyl-CoA carboxylase subunit 2): green, (biallelic; 3-Methylcrotonyl-CoA carboxylase 2 deficiency MIM#210210; Organic acidurias) PMID:27604308 PMID:11181649; (biallelic; 3-methylcrotonyl-CoA carboxylase deficiency MONDO:0018950) PMID:29152456 PMID:31730530
- MCEE: green, (biallelic; Methylmalonyl-CoA epimerase deficiency MIM#251120; Organic acidurias) PMID:27604308 PMID:16752391; (biallelic; methylmalonic acidemia due to methylmalonyl-CoA epimerase deficiency MONDO:0009615) PMID:16697227 PMID:17823972; (biallelic; methylmalonic acidemia due to methylmalonyl-CoA epimerase deficiency MONDO:0009615) PMID:20301409
- MCOLN1: green, (biallelic; Mucolipidosis IV, MIM# 252650; MONDO:0009653)
- MDH2: green, (biallelic; Developmental and epileptic encephalopathy 51 MIM#617339) PMID:34766628 PMID:27989324
- ME2: red, (biallelic; inborn disorder of energy metabolism MONDO:0019243) PMID:39401966
- MECR: green, (biallelic; Dystonia, childhood-onset, with optic atrophy and basal ganglia abnormalities, MIM# 617282; MONDO:0015003) PMID:27817865 PMID:33401012
- MFF: green, (biallelic; Encephalopathy due to defective mitochondrial and peroxisomal fission 2, MIM# 617086) PMID:22499341 PMID:26783368
- MFN2 (mitofusin 2): green, (both monoallelic and biallelic; Charcot-Marie-Tooth disease, axonal, type 2A2A 609260; Charcot-Marie-Tooth disease, axonal, type 2A2B, MIM# 617087) PMID:15064763 PMID:15549395; (biallelic; Multiple symmetric lipomatosis with partial lipodystrophy, MONDO:1060153)
- MFSD8 (major facilitator superfamily domain containing 8): green, (biallelic; Ceroid lipofuscinosis, neuronal, 7, MIM# 610951; MONDO:0012588) PMID:17564970 PMID:19201763
- MGAT2 (alpha-1,6-mannosyl-glycoprotein 2-beta-N-acetylglucosaminyltransferase): green, (biallelic; Congenital disorder of glycosylation, type IIa, MIM# 212066; MGAT2-CDG, MONDO:0008908) PMID:8808595 PMID:11228641
